Organism: Homo sapiens
Source: Harmonizome dataset CTD Gene-Chemical Interactions
Set type: chemical
Association: gene-chemical associations by manual literature curation
Measurement: association by literature curation

Genes (14):
IL1B, KLF4, KISS1, IL1A, MAPK1, ESR2, PTGS2, DEK, SLC1A2, ESR1, TNF, UQCRC2, GNRH1, MAPK3

Set: propyl pyrazole triol
Link: http://ctdbase.org/detail.go?type=chem&acc=C467746
